# hyperphosphatasia with impaired intellectual development syndrome 1

Organism: Xenopus tropicalis
Source: Alliance of Genome Resources disease annotations
Evidence codes: IEA electronic annotation

A hyperphosphatasia with impaired intellectual development syndrome that has material basis in homozygous or compound heterozygous mutation in the PIGV gene on chromosome 1p36.

Associated genes (1):
- pigv (phosphatidylinositol glycan anchor biosynthesis class V): implicated via orthology, IEA based on PIGV (Hsa)

Identifier: DOID:0070433
Synonyms: GLYCOSYLPHOSPHATIDYLINOSITOL BIOSYNTHESIS DEFECT 2; GPIBD2; HPMRS1; HYPERPHOSPHATASIA WITH INTELLECTUAL DISABILITY SYNDROME 1; Hyperphosphatasia with Mental Retardation Syndrome 1; Mabry syndrome
Parent terms: is a hyperphosphatasia with impaired intellectual development syndrome; is a Hypertelorism; is a Glycosylphosphatidylinositol Deficiency
